microRNA set: LPP
Species: Homo sapiens
Database: miEAA, miRTarBase mature

microRNAs (123):
hsa-miR-1236-5p, hsa-miR-124-3p, hsa-miR-1265, hsa-miR-1270, hsa-miR-129-5p, hsa-miR-130b-5p, hsa-miR-141-3p, hsa-miR-142-3p, hsa-miR-15a-3p, hsa-miR-16-2-3p, hsa-miR-1827, hsa-miR-191-5p, hsa-miR-195-3p, hsa-miR-19a-5p, hsa-miR-19b-1-5p, hsa-miR-19b-2-5p, hsa-miR-200a-3p, hsa-miR-2052, hsa-miR-221-5p, hsa-miR-223-5p, hsa-miR-2392, hsa-miR-297, hsa-miR-3164, hsa-miR-3174, hsa-miR-3190-3p,
hsa-miR-3192-3p, hsa-miR-3617-5p, hsa-miR-3650, hsa-miR-3672, hsa-miR-371a-5p, hsa-miR-371b-5p, hsa-miR-372-5p, hsa-miR-373-5p, hsa-miR-376a-5p, hsa-miR-3911, hsa-miR-3929, hsa-miR-3936, hsa-miR-4289, hsa-miR-4294, hsa-miR-4302, hsa-miR-4327, hsa-miR-4426, hsa-miR-4427, hsa-miR-4433a-3p, hsa-miR-4452, hsa-miR-4455, hsa-miR-4478, hsa-miR-4502, hsa-miR-4537, hsa-miR-455-3p,
hsa-miR-4647, hsa-miR-4662b, hsa-miR-4666a-3p, hsa-miR-4680-3p, hsa-miR-4683, hsa-miR-4684-3p, hsa-miR-4697-3p, hsa-miR-4709-3p, hsa-miR-4722-5p, hsa-miR-4729, hsa-miR-4740-3p, hsa-miR-4742-5p, hsa-miR-4752, hsa-miR-4753-3p, hsa-miR-4762-3p, hsa-miR-4765, hsa-miR-4768-3p, hsa-miR-4768-5p, hsa-miR-4793-5p, hsa-miR-4794, hsa-miR-485-5p, hsa-miR-491-3p, hsa-miR-5093, hsa-miR-511-3p, hsa-miR-513c-5p,
hsa-miR-514b-5p, hsa-miR-5186, hsa-miR-5187-3p, hsa-miR-518a-5p, hsa-miR-527, hsa-miR-548aw, hsa-miR-567, hsa-miR-574-5p, hsa-miR-6079, hsa-miR-616-5p, hsa-miR-617, hsa-miR-620, hsa-miR-627-3p, hsa-miR-641, hsa-miR-6499-3p, hsa-miR-6505-3p, hsa-miR-6516-5p, hsa-miR-656-5p, hsa-miR-664a-5p, hsa-miR-665, hsa-miR-6726-3p, hsa-miR-6733-3p, hsa-miR-6746-5p, hsa-miR-6747-5p, hsa-miR-6771-5p,
hsa-miR-6782-5p, hsa-miR-6808-5p, hsa-miR-6812-3p, hsa-miR-6817-3p, hsa-miR-6820-3p, hsa-miR-6833-3p, hsa-miR-6864-3p, hsa-miR-6867-5p, hsa-miR-6873-3p, hsa-miR-6884-5p, hsa-miR-6888-5p, hsa-miR-6893-5p, hsa-miR-7110-3p, hsa-miR-7156-3p, hsa-miR-7160-5p, hsa-miR-758-5p, hsa-miR-7846-3p, hsa-miR-7847-3p, hsa-miR-7849-3p, hsa-miR-8055, hsa-miR-8073, hsa-miR-940, hsa-miR-942-5p
